TMEM2
Homo sapiens, miEAA, NPInter precursor

microRNAs (3):
- hsa-mir-150
- hsa-mir-421
- hsa-mir-411
